Effector CD4+ T cell, Blood
Homo sapiens, CellMarker 2.0

Cell Ontology: CL:0001044
Papers: Expansion and activation of distinct central memory T lymphocyte subsets in complex regional pain syndrome. Journal of neuroinflammation 2019 (PMID 30885223) | Single-cell immune profiling reveals functional diversity of T cells in tuberculous pleural effusion. The Journal of experimental medicine 2022 (PMID 35061012)
Tissue: Blood
Condition: normal

Marker genes (8):
- CD3: experiment (PMID 30885223)
- CD4 (CD4 molecule): experiment (PMID 30885223)
- CD45RA: experiment (PMID 30885223)
- GZMA (granzyme A): experiment (PMID 35061012)
- GZMK (granzyme K): experiment (PMID 35061012)
- IFNG (interferon gamma): experiment (PMID 35061012)
- KLRB1 (killer cell lectin like receptor B1): experiment (PMID 35061012)
- PRF1 (perforin 1): experiment (PMID 35061012)
